Organism: Danio rerio
Source: Alliance of Genome Resources disease annotations
Evidence codes: IEA electronic annotation

Associated genes (2):
- obsl1a (obscurin like cytoskeletal adaptor 1a): implicated via orthology, IEA based on OBSL1 (Hsa)
- obsl1b (obscurin like cytoskeletal adaptor 1b): implicated via orthology, IEA based on OBSL1 (Hsa)

Disease: 3-M syndrome
A syndrome characterized by dwarfism, facial dysmorphia and skeletal abnormalities.
Identifier: DOID:0060241
Synonyms: 3M syndrome; dolichospondylic dysplasia; Gloomy Face Syndrome; Le Merrer syndrome; Miller-McKusick-Malvaux syndrome; Miller-McKusick-Malvaux-Syndrome (3M Syndrome)
Parent terms: is a autosomal recessive disease; is a syndrome; is a Muscle Hypotonia; is a Dwarfism
